Disease: Eiken syndrome
Species: Homo sapiens
Database: Alliance of Genome Resources disease annotations
Description: A bone development disease characterized by severely delayed ossification primarily of the epiphyses, pelvis, hands, and feet and abnormal bone modeling of the hands and feet that has material basis in homozygous or compound heterozygous mutation in the PTHR1 gene on chromosome 3p21.31.
Identifier: DOID:0111732
Synonyms: bone modeling defect of hands and feet; Eiken skeletal dysplasia
Parent terms: is a autosomal recessive disease; is a osteochondrodysplasia; is a Congenital Foot Deformities; is a Congenital Hand Deformities
Evidence codes: IAGP association of genotype and phenotype

Associated genes (1):
- PTH1R (parathyroid hormone 1 receptor): implicated, IAGP PMID:15525660; IAGP
